Organism: Mus musculus
Source: Gene Ontology annotations
Aspect: molecular function
Evidence codes: IEA electronic annotation; ISO sequence orthology; ISS sequence or structural similarity

Genes annotated directly (1):
- Abat (4-aminobutyrate aminotransferase): enables, IEA; ISS; ISO

GO term: (S)-3-amino-2-methylpropionate:2-oxoglutarate transaminase activity
Catalysis of the reaction: (S)-3-amino-2-methylpropanoate + 2-oxoglutarate = 2-methyl-3-oxopropanoate + L-glutamate.
Identifier: GO:0047298
Synonyms: (S)-3-amino-2-methylpropionate aminotransferase activity; (S)-3-amino-2-methylpropionate transaminase activity
Parent terms: is a transaminase activity
